# nuclear-transcribed mRNA catabolic process, deadenylation-independent decay

Organism: Bos taurus
Source: Gene Ontology annotations
Aspect: biological process
Evidence codes: IEA electronic annotation; ISS sequence or structural similarity

A pathway of degradation of nuclear-transcribed mRNAs that proceeds through a series of steps that is independent of deadenylation, but requires decapping followed by transcript decay, and that can regulate mRNA stability.

Genes annotated directly (1):
- ZFP36 (ZFP36 ring finger protein): involved in, IEA; ISS

Further genes annotated to more specific terms (4):
- DCP1A (decapping mRNA 1A)
- DCP1B (decapping mRNA 1B)
- EDC3 (enhancer of mRNA decapping 3)
- EDC4 (enhancer of mRNA decapping 4)

Identifier: GO:0031086
Synonyms: deadenylation-independent mRNA decay; deadenylylation-independent mRNA decay; mRNA breakdown, deadenylation-independent decay; mRNA catabolic process, deadenylation-independent; mRNA catabolic process, deadenylylation-independent; mRNA catabolism, deadenylation-independent
Parent terms: is a nuclear-transcribed mRNA catabolic process
Child terms with annotated genes: deadenylation-independent decapping of nuclear-transcribed mRNA (4)
